Organism: Mus musculus
Source: CellMarker 2.0
Tissue: Artery
Condition: normal

Marker genes (8):
- Cancnb3: experiment (PMID 32689904)
- Ccr7 (C-C motif chemokine receptor 7): experiment (PMID 32689904)
- Cd209a (CD209a antigen): experiment (PMID 32689904)
- Clec10a (C-type lectin domain family 10, member A): experiment (PMID 32689904)
- Clec9a (C-type lectin domain family 9, member a): experiment (PMID 32689904)
- Dlt3: experiment (PMID 32689904)
- Mthfd1 (methylenetetrahydrofolate dehydrogenase (NADP+ dependent), methenyltetrahydrofolate cyclohydrolase, formyltetrahydrofolate synthase): experiment (PMID 32689904)
- Xcr1 (chemokine (C motif) receptor 1): experiment (PMID 32689904)

Cell type: Dendritic cell, Artery
Cell Ontology: CL:0000451
Papers: Impact of Local Alloimmunity and Recipient Cells in Transplant Arteriosclerosis. Circulation research 2020 (PMID 32689904)
